Organism: Caenorhabditis elegans
Source: WormBase phenotype annotations

Genes whose perturbation gives this phenotype (9):
- dvc-1 (DNA-dependent metalloprotease dvc-1): (allele) WBPaper00041617
- kqt-2 (Ion transport domain-containing protein): (allele) WBPaper00059294
- F48A11.7 (ncRNA): (allele) WBPaper00049197
- endu-2 (EndoU domain-containing protein): (allele) WBPaper00059294
- ubxn-3 (UBX domain-containing protein 3): (allele) WBPaper00049197; (RNAi) WBPaper00049197
- mcm-7 (DNA replication licensing factor MCM7): (RNAi) WBPaper00027664
- anr-7 (ncRNA): (allele) WBPaper00041617
- mcm-6 (DNA replication licensing factor mcm-6): (RNAi) WBPaper00027664
- mcm-5 (DNA replication licensing factor mcm-5): (RNAi) WBPaper00027664

Phenotype: hydroxyurea hypersensitive
Animals respond to hydroxyurea at a lower concentration or a shorter exposure compared to control animals.
Identifier: WBPhenotype:0001879
Parent terms: is a drug hypersensitive; is a hydroxyurea response variant; is a chemical hypersensitive
